# RASA2

Organism: Homo sapiens
Source: miEAA, miRTarBase mature

microRNAs (7):
hsa-miR-548l, hsa-miR-4470, hsa-miR-182-5p, hsa-miR-3973, hsa-miR-4635, hsa-miR-203a-3p, hsa-miR-335-5p
